GO term: alcohol dehydrogenase (NADP+) activity
Species: Arabidopsis thaliana
Database: Gene Ontology annotations
Description: Catalysis of the reaction: an alcohol + NADP+ = an aldehyde or ketone + NADPH + H+.
Identifier: GO:0008106
Synonyms: alcohol:NADP dehydrogenase activity; aldehyde reductase (NADPH) activity; NADP-aldehyde reductase activity
Parent terms: is a alcohol dehydrogenase [NAD(P)+] activity
Child terms with annotated genes: aldose reductase (NADPH) activity (9); pyridoxine 4-dehydrogenase (NADP+) activity (1)
Aspect: molecular function
Evidence codes: IBA biological aspect of ancestor; IDA direct assay; IEA electronic annotation

Genes annotated directly (7):
- AKR4C8 (NAD(P)-linked oxidoreductase superfamily protein): enables, IDA PMID:19616008
- AT1G01800 (NAD(P)-binding Rossmann-fold superfamily protein): enables, IEA
- AT1G54870 (NAD(P)-binding Rossmann-fold superfamily protein): enables, IDA PMID:21169366; IEA
- AT3G04000 (NAD(P)-binding Rossmann-fold superfamily protein): enables, IDA PMID:21169366; IEA
- ChlAKR (NAD(P)-linked oxidoreductase superfamily protein): enables, IDA PMID:19616008; IDA PMID:21169366; IEA
- SDR1 (NAD(P)-binding Rossmann-fold superfamily protein): enables, IDA PMID:21169366; IEA
- SDR2 (NAD(P)-binding Rossmann-fold superfamily protein): enables, IDA PMID:21169366; IEA

Genes annotated directly: enables, IBA (8):
AT1G06690 AT1G10810 AT1G60680 AT1G60690 AT1G60730 AT1G60750 ATB2 PLR1

Further genes annotated to more specific terms (7):
AKR4C10, AKR4C11, AT1G59960, AT2G21250, AT2G21260, AT5G01670, AT5G62420
